# abnormal olfactory epithelium morphology

Organism: Mus musculus (genes given as human orthologs)
Source: Harmonizome dataset MPO Gene-Phenotype Associations
Set type: phenotype
Association: gene-phenotype associations from phenotyping studies of knockout mice
Measurement: association by various assays depending on phenotype

any structural anomaly of the epithelial cells that line the interior of the nose (Mammalian Phenotype Ontology, MP_0008789)

Genes (42):
AQP3, ASCL1, ATF5, B3GNT2, BBS1, BBS4, CASP3, CASP9, CCKAR, CEP290, CHL1, CNGA2, DLX5, E2F4, EBF2, FEZF1, FOXG1, FST, GDF11, GFY, GLI3, GSC, GSX2, H2BC11, HESX1,
INSM1, ITGB4, LGALS1, MARVELD2, MKKS, NPC1, NPY1R, NPY2R, NXNL2, OR8A1, OTX2, PAX6, SIX1, TP63, TTC8, ZEB1, ZNF423

Link: http://www.informatics.jax.org/searches/Phat.cgi?id=MP:0008789
